# 12393520-Table6

Organism: Homo sapiens
Source: Harmonizome dataset GeneSigDB Published Gene Signatures
Set type: PubMedID
Association: gene-PubMedID associations by PubMedID of publication reporting gene signature
Measurement: association by data aggregation

Genes (48):
SRSF7, AKR1B1, H2AX, EZH2, RGS16, TALDO1, NCOA4, EIF4B, PCBD1, CAPNS1, PPP1CA, NCSTN, LEPROTL1, DDX10, SYK, PEX5, H2BC11, PIP5K1B, EIF1, OAT, FPGS, IRF1, CDK7, GLB1, HBB,
TWF1, EIF4A2, SLC2A5, IRAK1, RTF1, PLP2, SLC39A14, SC5D, CTSS, CDKN3, KLF6, BIK, WTAP, PKM, ATP1B3, BARD1, INSL3, LGALS1, NFE2L2, SARS1, FBP1, IL2RG, NR3C1

Study: PMID:12393520
Link: http://genesigdb.org/genesigdb/signaturedetail.jsp?signatureId=12393520-Table6
